# Congenital macroglossia

Organism: Homo sapiens
Source: DisGeNET, all sources
Class: Congenital Abnormality

Score below 0.1, mostly text-mined (7):
- CDKN1C (cyclin dependent kinase inhibitor 1C)
- CTSC (cathepsin C)
- HTC2 (hypertrichosis 2 (generalized, congenital))
- NT5E (5'-nucleotidase ecto)
- SPRY2 (sprouty RTK signaling antagonist 2)
- MED13L (mediator complex subunit 13L)
- H19-ICR

UMLS: C0009677
